Organism: Sus scrofa
Source: Gene Ontology annotations
Aspect: biological process
Evidence codes: IBA biological aspect of ancestor

Genes annotated directly (1):
- CCDC92 (coiled-coil domain containing 92): involved in, IBA

GO term: NLRP3 inflammasome complex assembly
The aggregation, arrangement and bonding together of a set of components to form the NLRP3 inflammasome complex, occurring at the level of an individual cell.
Identifier: GO:0044546
Synonyms: NALP3 inflammasome complex assembly
Parent terms: is a canonical inflammasome complex assembly
